Organism: Homo sapiens
Source: Harmonizome dataset Pathway Commons Protein-Protein Interactions
Set type: interacting protein
Association: protein-protein associations from low-throughput or high-throughput protein-protein interaction data
Measurement: association by data aggregation

Genes (12):
- GRB2 (growth factor receptor bound protein 2)
- UBC (ubiquitin C)
- DES (desmin)
- DTNA (dystrobrevin alpha)
- AMPH (amphiphysin)
- CUL4A (cullin 4A)
- BIN1 (bridging integrator 1)
- SH3GL2 (SH3 domain containing GRB2 like 2, endophilin A1)
- COPS6 (COP9 signalosome subunit 6)
- CBL (Cbl proto-oncogene)
- PACSIN1 (protein kinase C and casein kinase substrate in neurons 1)
- PIK3R1 (phosphoinositide-3-kinase regulatory subunit 1)

Set: SYNM
synemin, intermediate filament protein. The protein encoded by this gene is an intermediate filament (IF) family member. IF proteins are cytoskeletal proteins that confer resistance to mechanical stress and are encoded by a dispersed multigene family. This protein has been found to form a linkage between desmin, which is a subunit of the IF network, and the extracellular matrix, and provides an important structural support in muscle. Two alternatively spliced variants encoding different isoforms have been described for this gene. [provided by RefSeq, Jul 2008] (NCBI Entrez Gene Database, 23336)
Link: http://www.ncbi.nlm.nih.gov/gene/23336
